Disease: Ehlers-Danlos syndrome spondylodysplastic type 1
Species: Homo sapiens
Database: Alliance of Genome Resources disease annotations
Description: An Ehlers-Danlos syndrome that is characterized by short stature, developmental anomalies of the forearm bones and elbow, and bowing of extremities, in addition to the classic stigmata of Ehlers-Danlos syndrome, including joint laxity, skin hyperextensibility, and poor wound healing and that has material basis in homozygous or compound heterozygous mutation in the B4GALT7 gene on chromosome 5q35.
Identifier: DOID:0080738
Synonyms: B4GALT7-related condition; defective biosynthesis of PDS; defective biosynthesis of proteodermatan sulfate; dermatan sulfate proteoglycan; EDSP1; EDSSLA
Parent terms: is a autosomal recessive disease; is a Ehlers-Danlos syndrome
Evidence codes: IAGP association of genotype and phenotype

Associated genes (1):
- B4GALT7 (beta-1,4-galactosyltransferase 7): implicated, IAGP
